microRNA: gga-mir-221
Species: Gallus gallus
Database: miRecords validated targets

Validated targets (1):
- MDM2 (MDM2 proto-oncogene): PMID 20576614
